Set: F-box
Species: Homo sapiens
Database: Enrichr library Pfam Domains 2019
Set type: genes whose proteins contain a domain or belong to a family
Resource: https://pfam.xfam.org/

Genes (16):
- CCNF (cyclin F)
- FBXL15 (F-box and leucine rich repeat protein 15)
- FBXL18 (F-box and leucine rich repeat protein 18)
- FBXL19 (F-box and leucine rich repeat protein 19)
- FBXL4 (F-box and leucine rich repeat protein 4)
- FBXO2 (F-box protein 2)
- FBXO22 (F-box protein 22)
- FBXO27 (F-box protein 27)
- FBXO28 (F-box protein 28)
- FBXO36 (F-box protein 36)
- FBXO38 (F-box protein 38)
- FBXO4 (F-box protein 4)
- FBXO47 (F-box protein 47)
- FBXO5 (F-box protein 5)
- KDM2A (lysine demethylase 2A)
- KDM2B (lysine demethylase 2B)
